Organism: Homo sapiens
Source: Harmonizome dataset HMDB Metabolites of Enzymes
Set type: metabolite
Association: protein-metabolite associations by manual literature curation
Measurement: association by literature curation

Genes (34):
- PNLIPRP2 (pancreatic lipase related protein 2 (gene/pseudogene))
- PNPLA3 (patatin like domain 3, 1-acylglycerol-3-phosphate O-acyltransferase)
- CES1 (carboxylesterase 1)
- PNLIP (pancreatic lipase)
- MGLL (monoglyceride lipase)
- LPL (lipoprotein lipase)
- MOGAT1 (monoacylglycerol O-acyltransferase 1)
- CEL (carboxyl ester lipase)
- DGAT2 (diacylglycerol O-acyltransferase 2)
- CPT1B (carnitine palmitoyltransferase 1B)
- LIPE (lipase E, hormone sensitive type)
- APOA4 (apolipoprotein A4)
- APOA1 (apolipoprotein A1)
- CPT1A (carnitine palmitoyltransferase 1A)
- DGAT1 (diacylglycerol O-acyltransferase 1)
- CPT2 (carnitine palmitoyltransferase 2)
- PLB1 (phospholipase B1)
- CETP (cholesteryl ester transfer protein)
- MOGAT2 (monoacylglycerol O-acyltransferase 2)
- MOGAT3 (monoacylglycerol O-acyltransferase 3)
- APOA5 (apolipoprotein A5)
- MTTP (microsomal triglyceride transfer protein)
- APOC3 (apolipoprotein C3)
- CD36 (CD36 molecule (CD36 blood group))
- SLC27A1 (solute carrier family 27 member 1)
- APOE (apolipoprotein E)
- P4HB (prolyl 4-hydroxylase subunit beta)
- LIPA (lipase A, lysosomal acid type)
- LIPF (lipase F, gastric type)
- LIPC (lipase C, hepatic type)
- PNLIPRP1 (pancreatic lipase related protein 1)
- LIPG (lipase G, endothelial type)
- PNPLA4 (patatin like domain 4, phospholipase and triacylglycerol lipase)
- APOB (apolipoprotein B)

Gene set: TG(18:2(9Z,12Z)/22:6(4Z,7Z,10Z,13Z,16Z,19Z)/22:2(13Z,16Z))
Link: http://www.hmdb.ca/metabolites/HMDB52821
